GO term: hypothalamus cell differentiation
Species: Rattus norvegicus
Database: Gene Ontology annotations
Description: The differentiation of cells that will contribute to the structure and function of the hypothalamus.
Identifier: GO:0021979
Parent terms: is a cell differentiation; part of hypothalamus development
Child terms with annotated genes: hypothalamus gonadotrophin-releasing hormone neuron differentiation (9)
Aspect: biological process
Evidence codes: ISO sequence orthology

Genes annotated directly (5):
- Prop1 (PROP paired-like homeobox 1): acts upstream of or within, ISO
- Pou3f2 (POU class 3 homeobox 2): acts upstream of or within, ISO
- Hap1 (huntingtin-associated protein 1): involved in, ISO
- Otp (orthopedia homeobox): acts upstream of or within, ISO
- Prdm13 (PR/SET domain 13): involved in, ISO

Further genes annotated to more specific terms (9):
Nrp1 Nrp2 Plxna3 Sema3e Sema3a Plxna1 Ubb Ndnf Nhlh2
